Organism: Mus musculus
Source: Gene Ontology annotations
Aspect: biological process
Evidence codes: IEA electronic annotation; ISO sequence orthology

Genes annotated directly (3):
- Aplp1 (amyloid beta precursor like protein 1): involved in, IEA; ISO
- App (amyloid beta precursor protein): involved in, ISO
- Prkd1 (protein kinase D1): involved in, ISO; IEA

GO term: cellular response to norepinephrine stimulus
Any process that results in a change in state or activity of a cell (in terms of movement, secretion, enzyme production, gene expression, etc.) as a result of a norepinephrine stimulus. Norepinephrine is a catecholamine that has the formula C8H11NO3; it acts as a hormone, and as a neurotransmitter in most of the sympathetic nervous system.
Identifier: GO:0071874
Synonyms: cellular response to noradrenaline stimulus
Parent terms: is a cellular response to catecholamine stimulus; is a response to norepinephrine
